# PMC2648232__F6

Organism: Homo sapiens
Source: Harmonizome dataset PFOCR Pathway Figure Associations 2024
Set type: pathway
Association: protein-pathway associations extracted from figures in published literature
Measurement: association by literature curation

Pathway mapping of OPC differentiation inducer genes (Pathway Figure Optical Character Recognition, )

Genes (10):
- TRPC4 (transient receptor potential cation channel subfamily C member 4)
- TGFB3 (transforming growth factor beta 3)
- PTPRJ (protein tyrosine phosphatase receptor type J)
- TSPAN2 (tetraspanin 2)
- DUSP10 (dual specificity phosphatase 10)
- PLP1 (proteolipid protein 1)
- DLG4 (discs large MAGUK scaffold protein 4)
- NLGN3 (neuroligin 3)
- MBP (myelin basic protein)
- PTPRR (protein tyrosine phosphatase receptor type R)

Study: PMC2648232
Link: https://pfocr.wikipathways.org/figures/PMC2648232__F6.html
